Organism: Homo sapiens
Source: miEAA, NPInter mature

microRNAs (4):
hsa-miR-193b-3p hsa-miR-6504-3p hsa-miR-149-3p hsa-miR-3064-3p

microRNA set: RP11-400D2.2
